# Friedreich ataxia 1

Organism: Rattus norvegicus
Source: Alliance of Genome Resources disease annotations
Evidence codes: IEA electronic annotation

A Friedreich ataxia that has material basis in homozygous or compound heterozygous mutation in FXN on 9q21.1.

Associated genes (1):
- Fxn (frataxin): implicated via orthology, IEA based on FXN (Hsa), fh (Dme)

Identifier: DOID:0111218
Synonyms: FA1; FRDA; FRDA1; FXN-related disorder; FXN-RELATED DISORDERS
Parent terms: is a Friedreich ataxia
